microRNA set: C12orf4
Species: Homo sapiens
Database: miEAA, miRTarBase mature

microRNAs (26):
hsa-let-7a-5p, hsa-let-7b-5p, hsa-let-7c-5p, hsa-let-7d-5p, hsa-let-7e-5p, hsa-let-7f-5p, hsa-let-7g-5p, hsa-let-7i-5p, hsa-miR-1261, hsa-miR-196a-5p, hsa-miR-3125, hsa-miR-3916, hsa-miR-3927-3p, hsa-miR-4451, hsa-miR-4458, hsa-miR-4500, hsa-miR-4503, hsa-miR-4635, hsa-miR-4696, hsa-miR-4790-3p, hsa-miR-526b-5p, hsa-miR-6792-5p, hsa-miR-6831-5p, hsa-miR-6859-5p, hsa-miR-877-5p,
hsa-miR-98-5p
